wound healing involved in inflammatory response
Rattus norvegicus, Gene Ontology annotations

The series of events that restore integrity to damaged tissue that contribute to an inflammatory response.

Identifier: GO:0002246
Parent terms: is a wound healing; part of inflammatory response to wounding
Child terms with annotated genes: connective tissue replacement involved in inflammatory response wound healing (9)
Aspect: biological process
Evidence codes: ISO sequence orthology

Genes annotated directly (5):
- Hmox1 (heme oxygenase 1): involved in, ISO
- Pparg (peroxisome proliferator-activated receptor gamma): acts upstream of or within negative effect, ISO
- Tlr4 (toll-like receptor 4): involved in, ISO
- Cd83 (CD83 molecule): acts upstream of or within, ISO
- Cd44 (CD44 molecule): acts upstream of or within, ISO

Further genes annotated to more specific terms (9):
Abcg2, Ccdc92, Clec10a, F2r, Filip1l, Hif1a, Il1a, Lrrc25, Timp1
